Organism: Dictyostelium discoideum
Source: Gene Ontology annotations
Aspect: biological process
Evidence codes: IBA biological aspect of ancestor

Genes annotated directly (3):
- DDB_G0277137 (SUR2-type hydroxylase/desaturase catalytic region-containing protein): involved in, IBA
- DDB_G0281443 (hypothetical protein): involved in, IBA
- DDB_G0282137 (hypothetical protein): involved in, IBA

Further genes annotated to more specific terms (2):
agps dgat1

GO term: ether lipid metabolic process
The chemical reactions and pathways involving ether lipids, lipids that contain (normally) one lipid alcohol in ether linkage to one of the carbon atoms (normally C-1) of glycerol.
Identifier: GO:0046485
Synonyms: ether lipid metabolism
Parent terms: is a lipid metabolic process
Child terms with annotated genes: ether lipid biosynthetic process (2)
